pharyngeal cell
Caenorhabditis elegans, Alliance of Genome Resources curated wild-type expression

Identifier: WBbt:0005460
Parent terms: is a Cell; part of pharynx
Child terms with annotated genes: marginal cell (75); pharyngeal neuron (347); pharyngeal muscle cell (434); pharyngeal epithelial cell (34); pharyngeal gland cell (148)
Further genes annotated only to more specific terms: 849

Genes expressed here (46):
- nrf-5 (Nose resistant to fluoxetine protein 5): (Nematoda Life Stage, in situ reporter) PMID:22727700
- R04B5.6 (Sorbitol dehydrogenase): (Nematoda Life Stage, in situ reporter) PMID:17848203
- rhgf-2 (DH domain-containing protein): (Nematoda Life Stage, immunohistochemistry) PMID:26188247
- pkc-3 (Protein kinase C-like 3): (comma embryo Ce, expression assay) PMID:32005655
- pha-4 (Defective pharyngeal development protein 4): (Nematoda Life Stage, in situ reporter) PMID:31525188; (Nematoda Life Stage, immunohistochemistry) PMID:9649499
- cky-1 (PAS domain-containing protein cky-1): (Nematoda Life Stage, in situ reporter) PMID:23825972
- alg-1 (Protein argonaute-1): (L4 larva Ce, expression assay) PMID:29927939
- lin-29 (C2H2-type domain-containing protein;Zinc finger transcription factor lin-29): (Nematoda Life Stage, immunohistochemistry) PMID:8756296
- pax-1 (Paired box protein 1 homolog): (Nematoda Life Stage, in situ reporter) PMID:20714352
- sptf-1 (Specificity protein transcription factor 1): (Nematoda Life Stage, in situ reporter) PMID:25769980
- sup-35 (Regulator of microtubule dynamics protein 1): (Nematoda Life Stage, in situ reporter) PMID:19521497
- lyst-1 (BEACH domain-containing protein): (Nematoda Life Stage, in situ reporter) PMID:26822177
- myrf-1 (Myelin regulatory factor homolog 1, N-terminal): (Nematoda Life Stage, in situ reporter) PMID:21989027
- hmp-1 (Alpha-catenin-like protein hmp-1;Vinculin): (Nematoda Life Stage, immunohistochemistry) PMID:9531567
- let-60 (Ras protein let-60): (L4 larva Ce, expression assay) PMID:37692087
- srt-65 (Serpentine Receptor, class T): (Nematoda Life Stage, in situ reporter) PMID:29293491
- hpk-1 (Homeodomain-interacting protein kinase 1): (Nematoda Life Stage, in situ reporter) PMID:23904186
- cep-1 (Transcription factor cep-1): (Nematoda Life Stage, immunohistochemistry) PMID:18340346
- ccm-3 (Programmed cell death protein 10 homolog): (Nematoda Life Stage, in situ reporter) PMID:25743393
- rpl-5 (Large ribosomal subunit protein uL18): (Nematoda Life Stage, in situ reporter) PMID:11997343
- tat-2 (Phospholipid-transporting ATPase): (2-fold embryo Ce, in situ reporter) PMID:18831765; (L1 larva Ce, in situ reporter) PMID:18831765; 2 more
- unc-33 (Amidohydrolase-related domain-containing protein;Protein unc-33): (Nematoda Life Stage, in situ reporter) PMID:11493519
- catp-6 (Cation-transporting ATPase 13A3;Cation-transporting P-type ATPase N-terminal domain-containing protein;putative cation-transporting ATPase catp-6): (Nematoda Life Stage, expression assay) PMID:29547664; (Nematoda Life Stage, in situ reporter) PMID:24130856
- grh-1 (GRHL1/CP2 C-terminal domain-containing protein;Grainyhead-like protein 1 homolog;Grh/CP2 DB domain-containing protein): (larva Ce, expression assay) PMID:36688410
- ugt-9 (glucuronosyltransferase): (Nematoda Life Stage, in situ reporter) PMID:18662544
- mab-10 (NAB transcription cofactor mab-10): (Nematoda Life Stage, in situ reporter) PMID:21862562
- prmt-1 (Protein arginine N-methyltransferase 1): (Nematoda Life Stage, in situ reporter) PMID:24140420
- chc-1 (putative clathrin heavy chain 1): (Nematoda Life Stage, in situ reporter) PMID:11175756
- eng-1 (mannosyl-glycoprotein endo-beta-N-acetylglucosaminidase): (Nematoda Life Stage, in situ reporter) PMID:11997343
- tbx-2 (T-box protein 2): (Nematoda Life Stage, in situ reporter) PMID:23933492
- dex-1 (Dendrite extension defective protein 1): (larva Ce, in situ reporter) PMID:30409788
- unc-31 (Calcium-dependent secretion activator): (Nematoda Life Stage, in situ reporter) PMID:26291158
- catp-7 (Cation-transporting ATPase): (Nematoda Life Stage, expression assay) PMID:29547664
- dlg-1 (Disks large homolog 1): (Nematoda Life Stage, expression assay) PMID:29348144
- selt-1.1 (Thioredoxin reductase-like selenoprotein T homolog selt-1.1): (all stages Ce, in situ reporter) PMID:28347729
- efn-4 (Ephrin-4): (Nematoda Life Stage, immunohistochemistry) PMID:12403719; (Nematoda Life Stage, in situ reporter) PMID:27035721
- K10C3.4 (Transmembrane protein 98): (Nematoda Life Stage, in situ reporter) PMID:18824511
- F47B8.3 (Glutaredoxin domain-containing protein): (Nematoda Life Stage, in situ reporter) PMID:11997343
- vab-1 (Ephrin receptor 1): (Nematoda Life Stage, in situ reporter) PMID:9506518
- bicd-1 (Protein bicaudal D homolog): (Nematoda Life Stage, expression assay) PMID:29348144
- crb-3 (Syndecan): (embryo Ce, in situ reporter) PMID:25661870; (larva Ce, in situ reporter) PMID:25661870
- unc-23 (BAG domain-containing protein): (3-fold embryo Ce, in situ reporter) PMID:26435886
- smp-2 (Sema domain-containing protein): (Nematoda Life Stage, in situ reporter) PMID:11959817
- ref-1 (Regulator of fusion ref-1): (Nematoda Life Stage, in situ reporter) PMID:18003741
- ruvb-1 (RuvB-like 1): (Nematoda Life Stage, in situ reporter) PMID:17720918
- let-756 (Protein let-756): (Nematoda Life Stage, in situ reporter) PMID:15199049
